# Hepatitis B infection

Organism: Homo sapiens
Source: Harmonizome dataset WikiPathways Pathways 2024
Set type: pathway
Association: protein-pathway associations from curated pathways
Measurement: association by literature curation

Genes (151):
AKT1, AKT2, AKT3, APAF1, ARAF, ATF2, ATF4, ATF6B, ATP6AP1, BAD, BAX, BCL2, BID, BIRC5, BRAF, CASP10, CASP3, CASP8, CASP9, CDKN1A, CHUK, CREB1, CREB3, CREB3L1, CREB3L2,
CREB3L3, CREB3L4, CREB5, CREBBP, CXCL8, CYCS, DDB1, DDB2, DDX3X, EGR2, EGR3, ELK1, EP300, FADD, FAS, FASLG, FOS, GRB2, HRAS, HSPG2, IFIH1, IFNA1, IFNA10, IFNA13, IFNA14,
IFNA16, IFNA17, IFNA2, IFNA21, IFNA4, IFNA5, IFNA6, IFNA7, IFNA8, IFNAR1, IFNB1, IKBKB, IKBKE, IKBKG, IL6, IRAK1, IRAK4, IRF3, IRF7, JAK1, JAK2, JAK3, JUN, KRAS, MAP2K1,
MAP2K2, MAP2K3, MAP2K4, MAP2K6, MAP2K7, MAP3K1, MAP3K7, MAPK1, MAPK10, MAPK11, MAPK12, MAPK13, MAPK14, MAPK3, MAPK8, MAPK9, MAVS, MMP9, MYC, MYD88, NFATC1, NFATC2, NFATC3, NFATC4, NFKB1,
NRAS, PCNA, PIK3CA, PIK3CB, PIK3CD, PIK3R1, PIK3R2, PIK3R3, PRKCA, PRKCB, PRKCG, PTK2B, RAF1, RELA, RIGI, SLC10A1, SMAD2, SMAD3, SMAD4, SOS1, SOS2, SRC, STAT1, STAT2, STAT3,
STAT4, STAT5A, STAT5B, STAT6, TAB1, TAB2, TBK1, TGFB1, TGFB2, TGFB3, TGFBR1, TGFBR2, TICAM1, TICAM2, TIRAP, TLR2, TLR3, TLR4, TNF, TRAF3, TRAF6, TYK2, VDAC3, YWHAB, YWHAQ,
YWHAZ

Link: https://www.wikipathways.org/pathways/WP4666.html
